# Tumor cells, NA

Organism: Homo sapiens
Source: singleCellBase
Tissue: NA

Markers, PMID 31391581 (2):
MYCN, ALK

Markers, PMID 31391581 (2):
SOX2 SOX9

Markers, PMID 31391581 (20):
- ARHGAP36 (Rho GTPase activating protein 36)
- CEBPD (CCAAT enhancer binding protein delta)
- CER1 (cerberus 1, DAN family BMP antagonist)
- CTCFL (CCCTC-binding factor like)
- DACT1 (dishevelled binding antagonist of beta catenin 1)
- INHBE (inhibin subunit beta E)
- INSM1 (INSM transcriptional repressor 1)
- KCTD8 (potassium channel tetramerization domain containing 8)
- KLHL1 (kelch like family member 1)
- MYL1 (myosin light chain 1)
- NEUROD1 (neuronal differentiation 1)
- NEUROD4 (neuronal differentiation 4)
- NEUROG1 (neurogenin 1)
- PKIB (cAMP-dependent protein kinase inhibitor beta)
- PLP1 (proteolipid protein 1)
- PTX3 (pentraxin 3)
- RBM24 (RNA binding motif protein 24)
- RPRM (reprimo, TP53 dependent G2 arrest mediator homolog)
- SI2
- SIX1 (SIX homeobox 1)

Subtypes: Sensitive cells; Intermediate resistant cells; Resistant cells
Papers: BORIS promotes chromatin regulatory interactions in treatment-resistant cancer cells
